# positive regulation of JNK cascade (GO:0046330)

Organism: Mus musculus
Source: miEAA, GO Annotations indirect mature

microRNAs (183):
mmu-let-7b-5p, mmu-let-7e-5p, mmu-miR-105, mmu-miR-106a-5p, mmu-miR-1187, mmu-miR-1192, mmu-miR-1197-3p, mmu-miR-122-5p, mmu-miR-1224-5p, mmu-miR-124-3p, mmu-miR-1251-5p, mmu-miR-125a-5p, mmu-miR-125b-5p, mmu-miR-129-1-3p, mmu-miR-129-2-3p, mmu-miR-129-5p, mmu-miR-1306-5p, mmu-miR-133a-3p, mmu-miR-135a-5p, mmu-miR-136-5p, mmu-miR-141-3p, mmu-miR-142a-3p, mmu-miR-143-3p, mmu-miR-144-3p, mmu-miR-146a-3p,
mmu-miR-146a-5p, mmu-miR-148a-3p, mmu-miR-148b-3p, mmu-miR-149-5p, mmu-miR-150-5p, mmu-miR-152-3p, mmu-miR-155-5p, mmu-miR-15a-5p, mmu-miR-15b-5p, mmu-miR-16-5p, mmu-miR-17-5p, mmu-miR-181a-5p, mmu-miR-182-5p, mmu-miR-183-5p, mmu-miR-1896, mmu-miR-18a-5p, mmu-miR-18b-5p, mmu-miR-1906, mmu-miR-1907, mmu-miR-190a-5p, mmu-miR-1927, mmu-miR-1948-3p, mmu-miR-1955-3p, mmu-miR-195a-5p, mmu-miR-1960,
mmu-miR-199a-5p, mmu-miR-19a-3p, mmu-miR-19b-3p, mmu-miR-1a-3p, mmu-miR-1b-5p, mmu-miR-200a-3p, mmu-miR-200b-3p, mmu-miR-203-3p, mmu-miR-20a-5p, mmu-miR-212-3p, mmu-miR-214-3p, mmu-miR-216a-5p, mmu-miR-216b-5p, mmu-miR-21a-5p, mmu-miR-223-3p, mmu-miR-23a-3p, mmu-miR-23b-3p, mmu-miR-26a-1-3p, mmu-miR-26a-5p, mmu-miR-27a-3p, mmu-miR-290a-3p, mmu-miR-290a-5p, mmu-miR-292a-3p, mmu-miR-292a-5p, mmu-miR-296-3p,
mmu-miR-297a-5p, mmu-miR-297b-3p, mmu-miR-297b-5p, mmu-miR-297c-5p, mmu-miR-298-5p, mmu-miR-301b-3p, mmu-miR-3064-5p, mmu-miR-3065-5p, mmu-miR-3070-2-3p, mmu-miR-3070-3p, mmu-miR-3084-3p, mmu-miR-3085-3p, mmu-miR-3087-3p, mmu-miR-3097-3p, mmu-miR-3097-5p, mmu-miR-30d-5p, mmu-miR-30e-5p, mmu-miR-31-5p, mmu-miR-3110-5p, mmu-miR-322-5p, mmu-miR-324-3p, mmu-miR-325-3p, mmu-miR-326-3p, mmu-miR-329-3p, mmu-miR-330-5p,
mmu-miR-338-5p, mmu-miR-340-5p, mmu-miR-342-3p, mmu-miR-344b-3p, mmu-miR-344f-3p, mmu-miR-3473c, mmu-miR-3473d, mmu-miR-34b-5p, mmu-miR-351-5p, mmu-miR-362-3p, mmu-miR-362-5p, mmu-miR-376c-3p, mmu-miR-409-3p, mmu-miR-421-3p, mmu-miR-425-5p, mmu-miR-433-3p, mmu-miR-448-3p, mmu-miR-465a-5p, mmu-miR-465b-5p, mmu-miR-465c-5p, mmu-miR-466a-3p, mmu-miR-466a-5p, mmu-miR-466b-3p, mmu-miR-466c-3p, mmu-miR-466d-3p,
mmu-miR-466d-5p, mmu-miR-466e-3p, mmu-miR-466e-5p, mmu-miR-466f, mmu-miR-466f-3p, mmu-miR-466f-5p, mmu-miR-466g, mmu-miR-466h-5p, mmu-miR-466i-3p, mmu-miR-466i-5p, mmu-miR-466j, mmu-miR-466k, mmu-miR-466l-3p, mmu-miR-466l-5p, mmu-miR-466m-3p, mmu-miR-466m-5p, mmu-miR-466n-5p, mmu-miR-466o-3p, mmu-miR-466p-3p, mmu-miR-466p-5p, mmu-miR-466q, mmu-miR-467a-5p, mmu-miR-467b-5p, mmu-miR-467e-5p, mmu-miR-467g,
mmu-miR-467h, mmu-miR-489-3p, mmu-miR-495-3p, mmu-miR-497a-5p, mmu-miR-503-5p, mmu-miR-5101, mmu-miR-511-3p, mmu-miR-5127, mmu-miR-541-5p, mmu-miR-590-3p, mmu-miR-590-5p, mmu-miR-592-5p, mmu-miR-669b-5p, mmu-miR-669h-3p, mmu-miR-669i, mmu-miR-669j, mmu-miR-669k-3p, mmu-miR-669m-5p, mmu-miR-669n, mmu-miR-674-5p, mmu-miR-675-3p, mmu-miR-686, mmu-miR-706, mmu-miR-717, mmu-miR-741-3p,
mmu-miR-743a-3p, mmu-miR-743b-3p, mmu-miR-758-3p, mmu-miR-7b-5p, mmu-miR-877-5p, mmu-miR-881-3p, mmu-miR-9-5p, mmu-miR-92a-3p
